Set: ligand-dependent nuclear receptor transcription coactivator activity (GO:0030374)
Species: Caenorhabditis elegans
Database: WormEnrichr library Coexpression Predicted GO Molecular Function 2018
Set type: genes predicted for the term from their co-expression with genes already linked to it

Genes (106):
abts-3 ace-2 aex-3 asb-2 B0303.11 bar-1 bli-3 blmp-1 C14B9.2 C14H10.3 C18B2.5 camt-1 cpna-1 cst-2 ctsa-2 daf-9 dapk-1 dgk-1 dhcr-24 dlk-1 dnbp-1 dpyd-1 eat-17 eef-1A.2 egl-15
egl-19 egl-44 eps-8 exc-7 F13D11.4 F21D12.3 gap-1 gbb-1 glt-1 gon-1 got-1.2 grh-1 haf-4 haf-9 hda-4 hif-1 kcc-2 kin-2 kin-29 klp-4 kvs-5 lat-2 lin-14 lin-17 lin-18
mbl-1 mca-2 mca-3 mct-4 mlk-1 mrp-1 mxl-3 myrf-1 myrf-2 nep-2 nhl-1 nhx-4 nkb-3 pan-1 pde-4 pde-6 pgp-10 plc-1 ptc-3 R07E3.1 rpm-1 saeg-1 sdha-1 sem-4 slo-1
sma-5 sma-9 soc-2 T10H10.2 tax-6 tba-8 tmc-1 tom-1 tpa-1 tps-1 tub-2 twk-39 twk-8 unc-10 unc-104 unc-105 unc-13 unc-14 unc-18 unc-2 unc-36 unc-49 unc-53 unc-68 unc-73
unc-82 unc-9 vhp-1 Y70G10A.3 ZC190.4 zmp-2
